Organism: Mus musculus
Source: CellMarker 2.0
Tissue: Kidney
Condition: normal

Marker genes (21):
- Adgre1 (adhesion G protein-coupled receptor E1): experiment (PMID 30826016, 34367152)
- Aif1 (allograft inflammatory factor 1): experiment (PMID 34367152)
- Apoe (apolipoprotein E): experiment (PMID 34367152)
- Ccr2 (C-C motif chemokine receptor 2): experiment (PMID 30826016)
- Cd14 (CD14 antigen): experiment (PMID 30826016)
- Cd44 (CD44 antigen): experiment (PMID 30826016)
- Csf1r (colony stimulating factor 1 receptor): experiment (PMID 30826016, 34367152)
- Cx3cr1 (C-X3-C motif chemokine receptor 1): experiment (PMID 30826016)
- Fcgr2b (Fc receptor, IgG, low affinity IIb): experiment (PMID 30826016)
- Fcgr3 (Fc receptor, IgG, low affinity III): experiment (PMID 30826016)
- Itgal (integrin alpha L): experiment (PMID 30826016)
- Itgam (integrin alpha M): experiment (PMID 30826016)
- Itgax (integrin alpha X): experiment (PMID 32978267)
- Ly6c1 (lymphocyte antigen 6 family member C1): experiment (PMID 30826016)
- Ly6c2 (lymphocyte antigen 6 family memberC2): experiment (PMID 30826016)
- Ly6g (lymphocyte antigen 6 family member G): experiment (PMID 30826016)
- Lyz2 (lysozyme 2): experiment (PMID 34367152)
- Pecam1 (platelet/endothelial cell adhesion molecule 1): experiment (PMID 30826016)
- Ptprc (protein tyrosine phosphatase receptor type C): experiment (PMID 30826016)
- Sell (selectin, lymphocyte): experiment (PMID 30826016)
- Spn (sialophorin): experiment (PMID 30826016)

Cell type: Monocyte, Kidney
Cell Ontology: CL:0000576
Papers: Representation and relative abundance of cell-type selective markers in whole-kidney RNA-Seq data. Kidney international 2019 (PMID 30826016) | Kidney Single-Cell Atlas Reveals Myeloid Heterogeneity in Progression and Regression of Kidney Disease. Journal of the American Society of Nephrology : JASN 2020 (PMID 32978267) | Single-Cell RNA Sequencing Reveals the Immunological Profiles of Renal Allograft Rejection in Mice. Frontiers in immunology 2021 (PMID 34367152)
